Kinase: JAK1 (Janus kinase 1)
Species: Homo sapiens
Database: KEA3, BioGRID 2021 library
Content: binding partners from BioGRID

Interacting proteins (116):
CFTR, TOP1, ATF2, SNAI1, TSHR, GHR, TNFRSF1A, EMC4, LAMP3, PRKCZ, HAVCR2, AGTR1, IL6, PLAUR, IL21R, SMAD3, MANSC1, STAT3, BTK, VIRMA, PML, PTPN11, IRS1, ABL2, TENT5A,
CIC, PTPN6, DTX3L, JAK3, IFNAR2, CSF3R, IL27RA, PTK2B, STAT1, TRIM11, LPAR6, RACK1, MDM2, NPM1, USP6, NTRK1, IL10RA, TNF, HNRNPD, E2F1, OSMR, STAT6, ERBB2, H3-4, SPTAN1,
TRIM66, UBL4A, AGO4, GRB2, IL13RA2, IL6ST, KIF24, ELF3, INSR, PLA2G4A, IL5RA, CYLD, TAGLN, PRMT5, TYK2, MAS1, SHB, CHMP4B, IL4R, RNF125, APLNR, IFNGR1, EIF4A3, STAM2, SIRT1,
SMURF1, EGFR, GAB1, MAGOH, TIRAP, TGFBR2, LAMP2, EID1, RAF1, NFKB1, SOCS3, IL2RB, TEC, PEBP1, STAT5B, PLCG1, ABL1, ARRB1, IRS2, IGF1R, STAT5A, KRAS, IL2RG, CTDSPL2, ELP2,
ATIC, CSF2RB, SOCS1, LTN1, JAK1, LRRIQ1, IL9R, SLC15A1, BRCA1, HSP90AA1, EIF2AK2, DISC1, NOC2L, PARP9, FLG2, DSP
